adenylate cyclase-activating serotonin receptor signaling pathway
Bos taurus, Gene Ontology annotations

An adenylate cyclase-activating G protein-coupled receptor signaling pathway initiated by serotonin binding to its receptor, and ending with the regulation of a downstream cellular process.

Identifier: GO:0007192
Synonyms: serotonin receptor, adenylyl cyclase activating pathway
Parent terms: is a adenylate cyclase-activating G protein-coupled receptor signaling pathway; is a serotonin receptor signaling pathway
Aspect: biological process
Evidence codes: IEA electronic annotation

Genes annotated directly (2):
- HTR4 (5-hydroxytryptamine receptor 4): involved in, IEA
- HTR6 (5-hydroxytryptamine receptor 6): involved in, IEA
